microRNA set: Postsynaptic density
Species: Mus musculus
Database: miEAA, RNALocate mature

microRNAs (5):
mmu-miR-124-3p, mmu-miR-125b-5p, mmu-miR-134-5p, mmu-miR-339-5p, mmu-miR-99a-5p
